GO term: negative regulation of very-low-density lipoprotein particle clearance
Species: Macaca mulatta
Database: Gene Ontology annotations
Description: Any process that decreases the rate, frequency or extent of very-low-density lipoprotein particle clearance. Very-low-density lipoprotein particle clearance is the process in which a very-low-density lipoprotein particle is removed from the blood via receptor-mediated endocytosis and its constituent parts degraded.
Identifier: GO:0010916
Synonyms: negative regulation of VLDL clearance; negative regulation of VLDL particle clearance
Parent terms: is a regulation of very-low-density lipoprotein particle clearance; is a negative regulation of lipoprotein particle clearance
Regulates: negatively regulates very-low-density lipoprotein particle clearance
Aspect: biological process
Evidence codes: IBA biological aspect of ancestor; IEA electronic annotation

Genes annotated directly (4):
- A0A5F8AAQ7: involved in, IBA
- APOC1 (apolipoprotein C1): involved in, IBA; IEA
- APOC1A: involved in, IBA
- LRPAP1 (LDL receptor related protein associated protein 1): involved in, IBA; IEA
